Organism: Rattus norvegicus
Source: Reactome, Enrichment Map gene sets
Note: members projected from human orthologs

Genes (41):
Plcb3 Plcb2 Prkar1b Adcy8 Prkcd Mapk1 Pde1b Grk2 Calm3 Adcy7 Gnat3 Adcy2 Gnai2 Plcb1 Gnai3 Camkk2 Prkar2a Adcy3 Camk4 Adcy4 Adcy1 Adcy9 Camkk1 Gna15 Adcy5
Pde1c Prkcg Pla2g4a Prkar1a Prkar2b Gnaq Gnal Gna14 Adcy6 Plcb4 Prkaca Prkca Pde1a Prkacb Gnai1 Gna11

Pathway: G-protein mediated events
Identifier: 10184229
